Skewfoot
Homo sapiens, Human Phenotype Ontology gene annotations

A type of flat-foot characterized by hindfoot abductovalgus, metatarsus adductus, and Achilles tendon shortening. The predominant radiographic findings include forefoot adduction with lateral subluxation of the navicular on the talus and heel valgus. Very abnormal shoe wear is noted on the medial side. Calluses occur under the metatarsal heads and the head of the plantar-flexed talus.

Identifier: HP:0032649
Synonyms: Skew foot; Skew-foot
Parent terms: is a Pes planus

Genes with this phenotype in their diseases (10):
- SLC26A2 (solute carrier family 26 member 2): Multiple epiphyseal dysplasia type 4 (ORPHA:93307, occasional)
- SLC2A1 (solute carrier family 2 member 1): Alternating hemiplegia of childhood (ORPHA:2131, occasional)
- ATP1A3 (ATPase Na+/K+ transporting subunit alpha 3): Alternating hemiplegia of childhood (ORPHA:2131, occasional)
- SLC1A3 (solute carrier family 1 member 3): Alternating hemiplegia of childhood (ORPHA:2131, occasional)
- ATP1A2 (ATPase Na+/K+ transporting subunit alpha 2): Alternating hemiplegia of childhood (ORPHA:2131, occasional)
- CACNA1A (calcium voltage-gated channel subunit alpha1 A): Alternating hemiplegia of childhood (ORPHA:2131, occasional)
- RHOBTB2 (Rho related BTB domain containing 2): Alternating hemiplegia of childhood (ORPHA:2131, occasional)
- NDRG1 (N-myc downstream regulated 1): Charcot-Marie-Tooth disease type 4D (ORPHA:99950, occasional)
- SCN2A (sodium voltage-gated channel alpha subunit 2): Alternating hemiplegia of childhood (ORPHA:2131, occasional)
- MT-TL2 (mitochondrially encoded tRNA leucine 2 (CUN)): Alternating hemiplegia of childhood (ORPHA:2131, occasional)
